Organism: Mus musculus
Source: Alliance of Genome Resources curated wild-type expression
Aspect: anatomical structure

Genes expressed here (70):
- Cflar (CASP8 and FADD-like apoptosis regulator): (TS23, RNA in situ) PMID:21267068
- Il1rap (interleukin 1 receptor accessory protein): (TS23, RNA in situ) PMID:21267068
- Lgals3bp (lectin, galactoside-binding, soluble, 3 binding protein): (TS23, RNA in situ) PMID:21267068
- Abhd2 (abhydrolase domain containing 2): (TS23, RNA in situ) PMID:21267068
- Cds1 (CDP-diacylglycerol synthase 1): (TS23, RNA in situ) PMID:21267068
- Acad8 (acyl-Coenzyme A dehydrogenase family, member 8): (TS23, RNA in situ) PMID:21267068
- Gsta4 (glutathione S-transferase, alpha 4): (TS23, RNA in situ) PMID:21267068
- Gpc3 (glypican 3): (TS23, RNA in situ) PMID:21267068
- Slco1a6 (solute carrier organic anion transporter family, member 1a6): (TS23, RNA in situ) PMID:21267068
- Clmn (calmin): (TS23, RNA in situ) PMID:21267068
- Arhgap24 (Rho GTPase activating protein 24): (TS23, RNA in situ) PMID:21267068
- Stim1 (stromal interaction molecule 1): (TS23, RNA in situ) PMID:21267068
- Plbd1 (phospholipase B domain containing 1): (TS23, RNA in situ) PMID:21267068
- Col9a3 (collagen, type IX, alpha 3): (TS23, RNA in situ) PMID:21267068
- Pla2g4a (phospholipase A2, group IVA (cytosolic, calcium-dependent)): (TS23, RNA in situ) PMID:21267068
- Slc10a3 (solute carrier family 10 (sodium/bile acid cotransporter family), member 3): (TS23, RNA in situ) PMID:21267068
- Ugt1a1 (UDP glucuronosyltransferase 1 family, polypeptide A1): (TS23, RNA in situ) PMID:21267068
- Ca2 (carbonic anhydrase 2): (TS23, RNA in situ) PMID:21267068
- Dnajb13 (DnaJ heat shock protein family (Hsp40) member B13): (TS23, RNA in situ) PMID:21267068
- Msi2 (musashi RNA-binding protein 2): (TS22, immunohistochemistry) PMID:11588182
- Tmem107 (transmembrane protein 107): (TS23, RNA in situ) PMID:21267068
- Enpp2 (ectonucleotide pyrophosphatase/phosphodiesterase 2): (TS23, RNA in situ) PMID:21267068
- Drc2 (dynein regulatory complex subunit 2): (TS23, RNA in situ) PMID:21267068
- Ugt1a6b (UDP glucuronosyltransferase 1 family, polypeptide A6B): (TS23, RNA in situ) PMID:21267068
- Marveld3 (MARVEL (membrane-associating) domain containing 3): (TS23, RNA in situ) PMID:21267068
- Btd (biotinidase): (TS22, immunohistochemistry) PMID:16107307; (TS20, immunohistochemistry) PMID:16107307
- Perp (PERP, TP53 apoptosis effector): (TS23, RNA in situ) PMID:21267068
- Wdr31 (WD repeat domain 31): (TS23, RNA in situ) PMID:21267068
- Efcab12 (EF-hand calcium binding domain 12): (TS23, RNA in situ) PMID:21267068
- Rbm47 (RNA binding motif protein 47): (TS23, RNA in situ) PMID:21267068
- Ttc12 (tetratricopeptide repeat domain 12): (TS23, RNA in situ) PMID:21267068
- Sostdc1 (sclerostin domain containing 1): (TS23, RNA in situ) PMID:21267068
- Ugt1a10 (UDP glycosyltransferase 1 family, polypeptide A10): (TS23, RNA in situ) PMID:21267068
- Lrrc46 (leucine rich repeat containing 46): (TS23, RNA in situ) PMID:21267068
- Tinagl1 (tubulointerstitial nephritis antigen-like 1): (TS23, RNA in situ) PMID:21267068
- Cetn2 (centrin 2): (TS23, RNA in situ) PMID:21267068
- Slc16a6 (solute carrier family 16 (monocarboxylic acid transporters), member 6): (TS23, RNA in situ) PMID:21267068
- Ttc29 (tetratricopeptide repeat domain 29): (TS23, RNA in situ) PMID:21267068
- Bhmt (betaine-homocysteine methyltransferase): (TS23, RNA in situ) PMID:21267068
- Ednrb (endothelin receptor type B): (TS23, RNA in situ) PMID:21267068
- Iqcg (IQ motif containing G): (TS23, RNA in situ) PMID:21267068
- Vnn1 (vanin 1): (TS23, RNA in situ) PMID:21267068
- Ppp1r42 (protein phosphatase 1, regulatory subunit 42): (TS23, RNA in situ) PMID:21267068
- Tmem108 (transmembrane protein 108): (TS23, RNA in situ) PMID:21267068
- Tmem9 (transmembrane protein 9): (TS23, RNA in situ) PMID:21267068
- Pih1d2 (PIH1 domain containing 2): (TS23, RNA in situ) PMID:21267068
- Laptm4b (lysosomal-associated protein transmembrane 4B): (TS23, RNA in situ) PMID:21267068
- Emb (embigin): (TS23, RNA in situ) PMID:21267068
- Mycbpap (MYCBP associated protein): (TS23, RNA in situ) PMID:21267068
- Coq8b (coenzyme Q8B): (TS23, RNA in situ) PMID:21267068
- Gas6 (growth arrest specific 6): (TS23, RNA in situ) PMID:21267068
- Sgms1 (sphingomyelin synthase 1): (TS23, RNA in situ) PMID:21267068
- Calml4 (calmodulin-like 4): (TS23, RNA in situ) PMID:21267068
- Elovl7 (ELOVL fatty acid elongase 7): (TS23, RNA in situ) PMID:21267068
- Hkdc1 (hexokinase domain containing 1): (TS23, RNA in situ) PMID:21267068
- Slc38a7 (solute carrier family 38, member 7): (TS23, RNA in situ) PMID:21267068
- Abhd3 (abhydrolase domain containing 3): (TS23, RNA in situ) PMID:21267068
- Slc13a1 (solute carrier family 13 (sodium/sulfate symporters), member 1): (TS23, RNA in situ) PMID:21267068
- Ogn (osteoglycin): (TS23, RNA in situ) PMID:21267068
- Dcdc2a (doublecortin domain containing 2a): (TS23, RNA in situ) PMID:21267068
- Cfap69 (cilia and flagella associated protein 69): (TS23, RNA in situ) PMID:21267068
- Arglu1 (arginine and glutamate rich 1): (TS23, RNA in situ) PMID:21267068
- Cldn1 (claudin 1): (TS23, RNA in situ) PMID:21267068
- Vat1l (vesicle amine transport protein 1 like): (TS23, RNA in situ) PMID:21267068
- Oscp1 (organic solute carrier partner 1): (TS23, RNA in situ) PMID:21267068
- Otx2 (orthodenticle homeobox 2): (TS23, RNA in situ) PMID:21267068
- Stxbp2 (syntaxin binding protein 2): (TS23, RNA in situ) PMID:21267068
- Rsph9 (radial spoke head 9 homolog (Chlamydomonas)): (TS23, RNA in situ) PMID:21267068
- Fabp3 (fatty acid binding protein 3, muscle and heart): (TS23, RNA in situ) PMID:21267068
- Ephx1 (epoxide hydrolase 1, microsomal): (TS23, RNA in situ) PMID:21267068

Structure: 4th ventricle lateral recess
Identifier: EMAPA:17257
Parent terms: part of 4th ventricle
